Set: Dual incision reaction in GG-NER
Species: Homo sapiens
Database: Harmonizome dataset Reactome Pathways
Set type: pathway
Association: protein-pathway associations from curated pathways
Measurement: association by literature curation

Genes (20):
- CCNH (cyclin H)
- CDK7 (cyclin dependent kinase 7)
- DDB1 (damage specific DNA binding protein 1)
- DDB2 (damage specific DNA binding protein 2)
- ERCC1 (ERCC excision repair 1, endonuclease non-catalytic subunit)
- ERCC2 (ERCC excision repair 2, TFIIH core complex helicase subunit)
- ERCC3 (ERCC excision repair 3, TFIIH core complex helicase subunit)
- ERCC4 (ERCC excision repair 4, endonuclease catalytic subunit)
- ERCC5 (ERCC excision repair 5, endonuclease)
- GTF2H1 (general transcription factor IIH subunit 1)
- GTF2H2 (general transcription factor IIH subunit 2)
- GTF2H3 (general transcription factor IIH subunit 3)
- GTF2H4 (general transcription factor IIH subunit 4)
- MNAT1 (MNAT1 component of CDK activating kinase)
- RAD23B (RAD23 nucleotide excision repair protein B)
- RPA1 (replication protein A1)
- RPA2 (replication protein A2)
- RPA3 (replication protein A3)
- XPA (XPA, DNA damage recognition and repair factor)
- XPC (XPC complex subunit, DNA damage recognition and repair factor)
